GO term: negative regulation of growth rate
Species: Rattus norvegicus
Database: Gene Ontology annotations
Description: Any process that reduces the rate of growth of all or part of an organism.
Identifier: GO:0045967
Synonyms: down regulation of growth rate; down-regulation of growth rate; downregulation of growth rate
Parent terms: is a regulation of growth rate; is a negative regulation of growth
Aspect: biological process
Evidence codes: ISO sequence orthology

Genes annotated directly (1):
- Tmprss4 (transmembrane serine protease 4): acts upstream of or within, ISO
